GO term: endoplasmic reticulum signal sequence receptor activity
Species: Homo sapiens
Database: Gene Ontology annotations
Description: Binding to an endoplasmic reticulum signal peptide, a short stretch of amino acids found in a protein that acts as a signal to localize the protein to the endoplasmic reticulum.
Identifier: GO:0030942
Synonyms: ER signal peptide binding
Parent terms: is a signal sequence receptor activity
Aspect: molecular function
Evidence codes: IBA biological aspect of ancestor; IDA direct assay; IEA electronic annotation

Genes annotated directly (3):
- SRP14 (signal recognition particle 14): enables, IEA
- SRP54 (signal recognition particle 54): enables, IDA PMID:9511762; IBA; IEA
- SRP68 (signal recognition particle 68): enables, IEA
